# Minpp1

Organism: Mus musculus
Source: miEAA, NPInter mature

microRNAs (25):
mmu-miR-665-3p mmu-miR-302c-3p mmu-miR-99b-3p mmu-miR-3475-3p mmu-miR-1954 mmu-miR-544-3p mmu-miR-200c-3p mmu-miR-337-3p mmu-miR-3470b mmu-miR-141-3p mmu-miR-324-3p mmu-miR-1982-3p mmu-miR-218-1-3p mmu-miR-668-3p mmu-miR-669n mmu-miR-200a-3p mmu-miR-707 mmu-miR-100-5p mmu-miR-216a-5p mmu-miR-290a-3p mmu-miR-6240 mmu-miR-183-3p mmu-miR-9-3p mmu-miR-99a-5p mmu-miR-592-5p
